Organism: Homo sapiens
Source: DISEASES (Jensen lab), knowledge channel; confidence from 1 to 5

Genes annotated directly: confidence 5, MedlinePlus (12):
- CRELD1 (CRELD disulfide isomerase 1)
- FOXH1 (forkhead box H1)
- GATA4 (GATA binding protein 4)
- NKX2-5 (NK2 homeobox 5)
- DNAI1 (dynein axonemal intermediate chain 1)
- NAT10 (N-acetyltransferase 10)
- GDF1 (growth differentiation factor 1)
- SHROOM3 (shroom family member 3)
- DNAH11 (dynein axonemal heavy chain 11)
- DNAH5 (dynein axonemal heavy chain 5)
- SESN1 (sestrin 1)
- CITED2 (Cbp/p300 interacting transactivator with ED-rich tail 2)

Genes annotated directly: confidence 5, MedlinePlus | confidence 4, UniProtKB-KW (8):
- LEFTY2 (left-right determination factor 2)
- SMAD2 (SMAD family member 2)
- CFC1 (cryptic, EGF-CFC family member 1)
- NODAL (nodal growth differentiation factor)
- ZIC3 (Zic family zinc finger 3)
- ACVR2B (activin A receptor type 2B)
- CFAP53 (cilia and flagella associated protein 53)
- MMP21 (matrix metallopeptidase 21)

Genes annotated directly: confidence 4, UniProtKB-KW (8):
- PKD1L1 (polycystin 1 like 1, transient receptor potential channel interacting)
- DAND5 (DAN domain BMP antagonist family member 5)
- GALNT11 (polypeptide N-acetylgalactosaminyltransferase 11)
- CIROZ (ciliated left-right organizer protein containing ZP-N domains)
- CFAP52 (cilia and flagella associated protein 52)
- CIROP (ciliated left-right organizer metallopeptidase)
- MNS1 (meiosis specific nuclear structural 1)
- CFAP45 (cilia and flagella associated protein 45)

Term: visceral heterotaxy
A physical disorder characterized by the abnormal distribution of the major visceral organs within the chest and abdomen.
Identifier: DOID:0050545
Synonyms: asplenia syndrome; asplenia syndromes; asplenia with cardiovascular anomalies; bilateral right-sidedness sequence; heterotaxia; heterotaxia syndrome
Parent terms: is a physical disorder; is a congenital heart disease; is a syndrome; is a splenic disease; is a Multiple Abnormalities
Child terms with annotated genes: right atrial isomerism (20)
